microRNA set: positive regulation of myoblast fusion (GO:1901741)
Species: Homo sapiens
Database: miEAA, GO Annotations indirect mature

microRNAs (201):
hsa-miR-106a-5p, hsa-miR-1183, hsa-miR-1208, hsa-miR-1224-3p, hsa-miR-1226-3p, hsa-miR-1234-3p, hsa-miR-124-3p, hsa-miR-1250-3p, hsa-miR-125a-3p, hsa-miR-125a-5p, hsa-miR-125b-5p, hsa-miR-1260a, hsa-miR-1260b, hsa-miR-1267, hsa-miR-1273h-5p, hsa-miR-128-3p, hsa-miR-1285-3p, hsa-miR-129-5p, hsa-miR-1292-3p, hsa-miR-1343-5p, hsa-miR-141-3p, hsa-miR-144-3p, hsa-miR-153-5p, hsa-miR-155-5p, hsa-miR-17-5p,
hsa-miR-181a-2-3p, hsa-miR-182-5p, hsa-miR-186-3p, hsa-miR-1915-3p, hsa-miR-197-3p, hsa-miR-199a-3p, hsa-miR-19a-3p, hsa-miR-19b-3p, hsa-miR-200a-3p, hsa-miR-205-5p, hsa-miR-210-3p, hsa-miR-2115-3p, hsa-miR-214-3p, hsa-miR-214-5p, hsa-miR-215-3p, hsa-miR-2276-5p, hsa-miR-2392, hsa-miR-24-3p, hsa-miR-2682-3p, hsa-miR-26a-5p, hsa-miR-26b-5p, hsa-miR-27a-3p, hsa-miR-298, hsa-miR-3064-3p, hsa-miR-30b-3p,
hsa-miR-30c-1-3p, hsa-miR-30c-2-3p, hsa-miR-3119, hsa-miR-3122, hsa-miR-3127-3p, hsa-miR-3137, hsa-miR-3152-5p, hsa-miR-3153, hsa-miR-3154, hsa-miR-3164, hsa-miR-3179, hsa-miR-3187-5p, hsa-miR-3196, hsa-miR-3202, hsa-miR-320a-3p, hsa-miR-324-5p, hsa-miR-329-3p, hsa-miR-335-3p, hsa-miR-335-5p, hsa-miR-340-5p, hsa-miR-345-3p, hsa-miR-34a-5p, hsa-miR-34b-3p, hsa-miR-361-5p, hsa-miR-362-3p,
hsa-miR-367-5p, hsa-miR-3672, hsa-miR-3689a-3p, hsa-miR-3689b-3p, hsa-miR-3689c, hsa-miR-374a-5p, hsa-miR-378g, hsa-miR-3913-5p, hsa-miR-3941, hsa-miR-4252, hsa-miR-4257, hsa-miR-4279, hsa-miR-4284, hsa-miR-4287, hsa-miR-429, hsa-miR-4294, hsa-miR-4314, hsa-miR-4319, hsa-miR-4324, hsa-miR-4329, hsa-miR-4423-5p, hsa-miR-4437, hsa-miR-4454, hsa-miR-4468, hsa-miR-4469,
hsa-miR-4482-3p, hsa-miR-4486, hsa-miR-450a-1-3p, hsa-miR-4524a-3p, hsa-miR-4524b-3p, hsa-miR-4533, hsa-miR-4640-3p, hsa-miR-4674, hsa-miR-4680-5p, hsa-miR-4685-3p, hsa-miR-4685-5p, hsa-miR-4686, hsa-miR-4712-3p, hsa-miR-4715-3p, hsa-miR-4719, hsa-miR-4722-5p, hsa-miR-4732-3p, hsa-miR-4735-5p, hsa-miR-4762-5p, hsa-miR-4774-3p, hsa-miR-4775, hsa-miR-4783-5p, hsa-miR-4786-5p, hsa-miR-484, hsa-miR-485-5p,
hsa-miR-503-3p, hsa-miR-506-3p, hsa-miR-513b-5p, hsa-miR-5189-5p, hsa-miR-518a-5p, hsa-miR-527, hsa-miR-532-3p, hsa-miR-548aw, hsa-miR-548e-5p, hsa-miR-564, hsa-miR-5696, hsa-miR-579-3p, hsa-miR-585-5p, hsa-miR-590-3p, hsa-miR-603, hsa-miR-6085, hsa-miR-612, hsa-miR-6165, hsa-miR-629-3p, hsa-miR-642a-5p, hsa-miR-643, hsa-miR-645, hsa-miR-6501-5p, hsa-miR-6513-5p, hsa-miR-6514-3p,
hsa-miR-664b-3p, hsa-miR-668-3p, hsa-miR-670-5p, hsa-miR-6732-5p, hsa-miR-6733-5p, hsa-miR-6739-5p, hsa-miR-6749-3p, hsa-miR-6753-3p, hsa-miR-6756-3p, hsa-miR-6757-3p, hsa-miR-6759-3p, hsa-miR-6760-3p, hsa-miR-6764-5p, hsa-miR-6773-3p, hsa-miR-6774-5p, hsa-miR-6778-3p, hsa-miR-6779-5p, hsa-miR-6780a-5p, hsa-miR-6781-3p, hsa-miR-6788-5p, hsa-miR-6809-5p, hsa-miR-6811-3p, hsa-miR-6813-5p, hsa-miR-6819-3p, hsa-miR-6820-3p,
hsa-miR-6831-3p, hsa-miR-6836-3p, hsa-miR-6837-5p, hsa-miR-6847-3p, hsa-miR-6847-5p, hsa-miR-6859-3p, hsa-miR-6860, hsa-miR-6864-3p, hsa-miR-6867-3p, hsa-miR-6877-3p, hsa-miR-6884-3p, hsa-miR-6892-3p, hsa-miR-7-5p, hsa-miR-7107-3p, hsa-miR-7107-5p, hsa-miR-7113-3p, hsa-miR-7159-3p, hsa-miR-744-3p, hsa-miR-764, hsa-miR-766-5p, hsa-miR-769-5p, hsa-miR-7846-3p, hsa-miR-8055, hsa-miR-8485, hsa-miR-887-5p,
hsa-miR-939-5p
